Organism: Homo sapiens
Source: Probes & Drugs

Targets (5):
- F3 (coagulation factor III, tissue factor): cellular pActivity 9.66
- PTPN1 (protein tyrosine phosphatase non-receptor type 1): biochemical pActivity 5.44
- SLCO1B1 (solute carrier organic anion transporter family member 1B1): cellular pActivity 5.55
- SLCO1B3 (solute carrier organic anion transporter family member 1B3): cellular pActivity 6.11
- USP7 (ubiquitin specific peptidase 7): biochemical pActivity 4.47

Compound: HEDERAGENIN
